Organism: Homo sapiens
Source: miEAA, NPInter mature

microRNAs (50):
- hsa-miR-1178-3p
- hsa-miR-1202
- hsa-miR-1207-3p
- hsa-miR-1226-3p
- hsa-miR-126-3p
- hsa-miR-1287-5p
- hsa-miR-148a-3p
- hsa-miR-148b-3p
- hsa-miR-149-3p
- hsa-miR-152-3p
- hsa-miR-155-3p
- hsa-miR-188-3p
- hsa-miR-18b-3p
- hsa-miR-190a-5p
- hsa-miR-190b-5p
- hsa-miR-221-3p
- hsa-miR-222-3p
- hsa-miR-300
- hsa-miR-3201
- hsa-miR-328-3p
- hsa-miR-329-3p
- hsa-miR-330-3p
- hsa-miR-346
- hsa-miR-34a-3p
- hsa-miR-362-3p
- hsa-miR-363-3p
- hsa-miR-371a-3p
- hsa-miR-376a-3p
- hsa-miR-376b-3p
- hsa-miR-377-3p
- hsa-miR-378a-3p
- hsa-miR-381-3p
- hsa-miR-4272
- hsa-miR-4318
- hsa-miR-4326
- hsa-miR-450b-3p
- hsa-miR-499a-3p
- hsa-miR-507
- hsa-miR-514a-3p
- hsa-miR-514b-3p
- hsa-miR-539-5p
- hsa-miR-545-3p
- hsa-miR-548s
- hsa-miR-557
- hsa-miR-577
- hsa-miR-596
- hsa-miR-603
- hsa-miR-607
- hsa-miR-655-3p
- hsa-miR-888-3p

microRNA set: C1orf216
